Organism: Mus musculus
Source: MSigDB 2026.2.Mm, Mammalian Phenotype Ontology

Members (115):
Nubp2 Grk2 Cert1 Manf Mir127 Rpl5 Gcn1 Cdk10 Nabp2 Ghr Ssr2 Asap1 Sh3pxd2a Inf2 Fbxl12 Rpsa Irs1 Sc5d Kras Ercc1 Jmjd6 Brd7 Dnttip1 Srsf10 Samd1
Bicra Pds5a Slc43a2 Picalm Fgfrl1 Fst Maml1 Birc6 Mcm4 Celf1 Esx1 Nos3 Vangl2 Cul4b Chtop Xrcc5 Meg3 Pak1ip1 Mad2l1bp mt-Rnr2 Casc3 Elp1 Chd2 Tmem94 Pdgfa
Cdk5rap3 Vps25 Igf2 Sav1 Pik3ca Sin3b Dhcr7 Nedd4 Ryr1 Xrcc4 Igf2bp1 Onecut1 Dlg1 Psen1 Smpd3 Ptges3 Gins3 Sp2 Fancd2 Pds5b Wdr62 Ssr3 Mitf Jarid2 Rad23b
Eef2 Setd5 Anks6 Xpa Psat1 Utf1 Psph Foxj1 Mideas Smg9 Atxn2l Brca2 Ift25 Npat Stat3 Dlk1 Ryr2 Gab1 Rgcc Hnrnpd Celf4 Kif20b Psmf1 Grhl3 Shh
Crtap Fgf8 Dhrs3 Brd2 Tbp Atmin Alkbh1 Maz Cul7 Csf2 Rtl1 Gjb2 Hsd17b2 Zeb1 Synb

Gene list: MP_FETAL_GROWTH_RETARDATION
slow or limited development during the fetal period (sensu Mus: from E14 through birth)
Exact source: MP:0004201
